# PBX4 (PBX homeobox 4)

Organism: Homo sapiens
Source: ChEA3 tissue library, ovary
Content: genes co-expressed with the factor in samples of this tissue

Co-expressed genes (300):
RNF151, PARD6G, TLX1, RP3-400B16.2, TCF3P1, RP11-141C7.3, MRM3P1, AC010642.2, CIMIP4, AKR1B1P8, HTR6, RP11-93I21.2, SPDYE13, MESTP1, RP1-228H13.2, KRTAP1-4, RP11-195F19.5, FLT4, EVA1C, SLC29A4P1, GGT3P, RP1-130G2.1, AC138649.1, RP11-109L13.1, CYP4F32P,
RP1-161N10.1, FAM209A, TUBA3D, RP1-20N18.10, TMEM190, AC010646.3, ZBED1P1, GARIN1B, ISOC2, TLR12P, SLC46A1, CYP2R1, RPL19P14, STK11IP, PLXNA3, GRPEL2P3, HSD17B3, ESPNP, KCNQ4, AVPR1B, CRHBP, DAND5, ARNT, OR2A4, RP11-727F15.14,
HSPA2, RP11-444C12.1, OR2W3, SSH3, ERHP2, RP11-184C23.4, RP11-430H12.2, CYP11B2, KCNJ18, RP11-395P16.1, ABCD1P5, OR52E3P, REXO1L12P, CALHM1, CXorf51A, RP11-56P9.5, RP11-457M11.6, PRKCD, DCST1, GSTM5, TPM3P6, RP11-321N4.5, AC022210.2, CAMK2A, XXBAC-BPG32J3.22,
ZNF223, HACE1, PNPLA2, DNAJC19P1, RP11-505O17.1, INPP5J, RP11-206L10.8, CNOT11, ACD, RPSAP65, SLC8A2, TNFSF12-TNFSF13, USP17L15, DNAI7, BTNL2, LRIT1, CLDN23, SLC6A16, OR7E5P, C19orf44, OR2AE1, POM121L7P, NDOR1, CTC-518B2.8, FZD2,
ZNF575, SLC7A3, DDX3P1, PRDX2P4, SPATA31B1P, SCFD2, HAGHL, LLNLF-176F2.1, DNM2, ZMAT3, PTCHD3P3, SUB1P3, THUMPD2, RAB3A, DMPK, MSLNL, ANKRD35, WIPI2, C3orf80, PILRB, LRFN1, RP11-726G23.10, LRRC10, FOXRED2, OR7E22P,
SHISAL2A, OR2B8, RP11-551L14.8, DDX54, IRF2BP1, RP11-175B9.2, KRT8P37, ANKRD11, KIAA0930, WNK2, RP3-461F17.2, EPO, LHFPL6, SLC16A7, CEP72, LAG3, RPL36P20, TEDC2, THAP11, FANCA, C18ORF21, UBALD1, ZBTB7C, MBD3, TSSC4,
TMEM174, TRMU, DONSON, KRT8P34, NTF4, NSRP1P1, DNAAF5, ABHD17A, C1QL1, RANGRF, RNF5, ZMYND19, ABCB9, GMPPA, PKMYT1, RP11-151G12.2, CDH24, PGAM4P1, RP11-864J10.2, BSG, POLD1, IZUMO1R, ANAPC2, RECQL4, NKX2-5,
PACSIN1, DRC12, CSPG4, FZD9, GMEB2, TRAP1, GRM1, ANTKMT, CA4, CEP131, RP11-435F17.3, PIN1, RPP25, METTL26, SPOUT1, DYNC2I2, ADAT3, CAMSAP1, TEX13D, RP11-144M17.1, MAEA, RP11-481A20.8, PRR22, SF3A2, CCDC85B,
ST13P16, ALPI, CNR2, SMIM45, PODXL2, STUB1, VPS9D1, PRRX2, CKB, TTLL8, TMEM259, FSCN1, CDC34, TP53I13, EDC4, OTUB1, PGP, ACIN1, PPAN, CBFA2T2, ENPP7P9, TENT5B, HES4, CSAD, TRAF3,
RP11-401L13.4, TMEM201, TELO2, VAC14, FAM229A, SACK1E, GXYLT1P2, NUBP2, OR10J7P, PAQR4, AMH, CRYBB3, MEX3D, MCAM, HMG20B, NECAB3, SAC3D1, SHPK, SDHAP3, HCFC1R1, SLC4A2, HSF4, FAM90A2P, CD320, CDT1,
ITGB3BP, RP11-1J11.1, MFSD12, RP11-58A11.2, XPO6, AC093838.4, GRPEL2P1, KMT5C, CD7, AC009237.8, KCTD5, SIRT6, TMEM240, C1orf35, CTD-2224J9.8, CENPO, SCAND1, FDPSP5, PDF, RP11-39H3.1, NCS1, NOXO1, MAPT, NAGPA, LKAAEAR1,
NPW, LAMC3, TRMT1, OR51S1, POLA2, KBTBD11-OT1, RASD2, FTMT, CYTH2, RP11-20I23.1, PAXX, CFAP119, FAM89B, SNRNP25, RBM19, FSTL3, MMP17, EEF1DP3, ZNF598, SNAP47, IGHMBP2, FHOD1, RPS3AP54, SH3GL1P2, ENDOG
